dengue disease
Danio rerio, Alliance of Genome Resources disease annotations

A viral infectious disease that results in infection, has material basis in Dengue virus (Orthoflavivirus denguei), which are transmitted by Aedes mosquito bite. The infection has symptom fever, has symptom severe headache, has symptom severe pain behind the eyes, has symptom joint pain, has symptom muscle and bone pain, has symptom rash, and has symptom mild bleeding.

Identifier: DOID:12205
Synonyms: Break Bone Fever; Breakbone Fever; Classical Dengue; Classical Dengue Fever; classic dengue; dengue
Parent terms: is a Flavivirus Infections; is a Viral Hemorrhagic Fevers; is a Arbovirus Infections
Child terms with annotated genes: dengue hemorrhagic fever (13)
Evidence codes: IEA electronic annotation

Associated genes (8):
- zgc:174904 (zgc:174904): implicated via orthology, IEA based on CD209 (Hsa)
- f2 (coagulation factor II, thrombin): implicated via orthology, IEA based on F2 (Hsa)
- mir146a (microRNA 146a): marker via orthology, IEA based on MIR146A (Hsa)
- cd209 (CD209 molecule): implicated via orthology, IEA based on CD209 (Hsa)
- gc (GC vitamin D binding protein): marker via orthology, IEA based on GC (Hsa)
- dre-mir-21-1 (microRNA 21-1): marker via orthology, IEA based on MIR21 (Hsa)
- ido1 (indoleamine 2,3-dioxygenase 1): marker via orthology, IEA based on IDO1 (Hsa)
- dre-mir-21-2 (microRNA 21-2): marker via orthology, IEA based on MIR21 (Hsa)

Further genes annotated to more specific terms (11):
il21, mhc1laa, mhc1lba, mhc1lca, mhc1lea, mhc1lfa, slc6a4a, slc6a4b, tap2a, tap2c, tap2t
